Organism: Homo sapiens
Source: GTRD 20.06 (part 2 of 3)
Method: at least one ChIP-seq meta-cluster of the factor in the promoter, -1000 to +100 bp from the transcription start site

Bound genes, continued:
LNX1-AS1 ETS1 CTSS ICAM1 DXO AL356859.1 PCBP4 CBY3 ENSG00000240463 PEX19 IWS1 CKS1B RNU4ATAC SCO1 UNC13B TXNIP TEN1 DENND2C CDRT4 GUSBP5 PGS1 MYB LETMD1 ENSG00000233405 ENSG00000226193
RAB39A ENSG00000237126 TFPI2 AC004160.1 CNOT2 HSPBAP1 SLF1 HAL CASP2 TSEN2 SPATA20 ENSG00000230807 ANK2 RMDN2 STC2 KBTBD3 PHC3 TK2 LOC112268136 SLC1A4 VAC14 GIRGL MRPL9 PLEKHA1 CCNB2
RECK FAM86EP AC018653.3 GDAP1 PLEKHF1 LINC02288 AC108482.1 CRYGS HSPA12A TBC1D9 RPSAP43 ENSG00000229979 ENSG00000225549 HNRNPA1 ENPP5 ALKBH7 AC084398.2 RPS23P5 SAP30BP-AS1 CEP76 MAP7D3 LRP10 PSCA ERN1 IARS2
WBP1 ASXL1 FOXJ3 OR5H5P ENSG00000260899 PLPP3 SLC50A1 TMEM94 RFESD GMEB1 AL049536.1 EIF4H TMEFF2 BRF1 NUP107 AC109322.1 PYCR3 SLC6A9 UBE2D2 HTT-AS TMEM63A ENSG00000246334 CHM ENSG00000259450 LOC124900179
FOXB1 DCAKD MOV10 AC068724.1 ENSG00000235549 ENSG00000229723 FJX1 GPN2-AS1 MIR3163 ENSG00000276805 HDGFL2 ENSG00000230165 MUC13 MYH14 BCAR3 ARID5B ATP13A4 TEX15 DHCR7-DT MIR548H1 PHYHD1 DPY19L2 DCAF4 MIR6512 MIR584
FBXO9 OGFOD2 GBF1 SLC25A26 GABRB3 ENSG00000229582 FAM229B LRRC9 ULBP2 BRINP2 ENSG00000255517 DLK2 RNF5 SAXO5 ADGRF4 PDGFC ZNF503 AC084809.1 AL513320.1 UPK1B GNA15-DT ENSG00000267764 TUBE1 ENSG00000279886 ENSG00000267194
ENSG00000223841 PPP1R12B CYP2B7P CD63 ZNF174 SLC15A4 LINC01895 AL162582.1 AC019197.1 ENSG00000259171 SERTAD2 ENSG00000238139 AC078929.1 AL365205.4 ENSG00000275944 OSBPL9 POLG S1PR3 VSTM2L NAV2 RNU6-869P PPFIBP2 SPIRE1 NFATC2IP LINC01303
SUGT1 NEURL3 CACNG2 CACUL1 SPDL1 NLRP10 LPAL2 LAPTM4B MRS2 AL359551.1 LOC100420647 RPS6KB1 CHRNA1 HEXIM2-AS2 UBN2 RNU6-1039P TNFSF18 AL136115.1 SKAP1 GRAMD1C DDX10 FOSL2-AS1 FILIP1 ENSG00000271251 AC007250.1
CDK5RAP2 POLE NIN STAM LOC124904039 ERLN LIG1 DPY19L1 ENSG00000270024 DAGLB ESCO1 RERE SH3TC2 ZNF321P AL353600.1 LPAR6 ZNF654 TM2D2 MAN1C1 ENSG00000227946 ALCAM CAV2-DT LINC02868 RANGRF YLPM1
PUM2 ENSG00000275011 AP001625.1 PALS1 RN7SL454P ENSG00000278334 AHCYL2 CAP1 STX3 SNORA49 SYNPO SETD4 SLX4IP TANGO2 MIR3661 NDST1 MTHFD1 RNU6-563P BBS2 NECTIN3 NR3C2 PTPN2 DRC8 H4C16 LEMD1
ENSG00000228848 TNK1 ZNF681 INPP5B KDM5C PRUNE1 MSL2 BDH2 RPL7AP83 INTS6L-AS1 RN7SL760P SEMA4B EDRF1 TOB1-AS1 AC005972.1 AC083801.2 ELP3 ZNF521 GSDMD IFNA20P MRGBP AC104532.2 ENSG00000259023 ENSG00000226864 AC091179.1
ENSG00000272146 ENSG00000213228 ARHGDIB LXN FLYWCH1 AL033381.2 ENSG00000111780 MIR4802 HMGA1 FANCM DSCR9 TRMT61A ABHD12 OGFOD3 AC092112.1 PPP1R1C CAMK2B ENSG00000228481 LINC00601 GIPR VPS35L SPOCK3 GARIN1B LMBR1L HOPX
LINC02261 RBL2 AXDND1 ENSG00000276528 SLC25A45 AGR3 DLGAP1-AS6 PRSS2 DBF4B FAM135A DNAJC11 AC093152.1 AL133304.1 CLEC4G EXPH5 CD163L1 CCDC30 ABCD4 ZNF704 FAIM EEF1E1 TAF12 ADGRE2 TNFRSF10A-DT ENSG00000250330
CACYBP LCA5L HOOK2 ENSG00000249514 GTPBP6 FBXL5 LINC00161 ENSG00000227482 RNU6-1281P OSER1 URGCP MAP3K10 KRT223P AC022400.2 SESN2 MIR4479 SNRPC CTBP2 RNASEH1-DT RAB5IF FAM111B JPT1 HERC4 LINC01932 AC124067.2
ENSG00000239332 GOLPH3 SUSD1 GDE1 TPCN1 HSPE1P27 FN1 WDR73 RBM45 FMNL2 RN7SL108P SCNN1D CHSY1 LINC01812 AL359764.1 LINC01098 MAP3K4 POLR1F SCMH1 ACSL3 PANK1 SLEAR KISS1 PDZD9 ATP6V0D2
TRAPPC14 ABCA13 CDKN2A RPL39L STRC CCDC196 ENSG00000280129 ENSG00000256377 AP4M1 AL359706.1 HOXC4 ENSG00000261759 FBXO27 IL36G ENSG00000253552 FAM86HP CCNT1 ZNF702P OR2B7P PLEKHA5 TGFB3 WNK4 USP10 AL627171.1 ENSG00000137843
PRKAA2 ENSG00000251003 PDF LINC01431 CLDN10 ENSG00000199927 C1RL RN7SL499P NR2F2 FAM227B RRAS2 NUMA1 DTNBP1 SNORA50C S100PBP ESRP2 PIERCE2 STAG2 ENSG00000224031 S100A12 KCNG3 ENSG00000205534 ENSG00000230710 AC106028.4 AC008632.1
GRIK1-AS3 CLUL1 ENSG00000226355 DCLRE1B C11orf52 GNAL COG7 TGM7 CHCHD3 TMEM238 DNAL4 LOC105274304 ENSG00000261717 RBM27-POU4F3 LOC283299 ENKUR S100A14 MLLT3 ENSG00000139323 ASB9 ASH2L RPL18AP14 ENSG00000228242 COMMD3 AL022310.1
ENSG00000228667 LINC01751 MIR548AJ1 IL6R PARP3 OVOL1-AS1 MFAP4 LRAT SELENOT GALE RETSAT ENSG00000273674 ALOXE3 CLIP4 KRTAP12-2 MIR194-1 PLAC8 SNORD70 KRTAP3-2 AC004223.2 GLRA3 GPR87 PNP PRNP SKP1
MTNAP1 ADAT3 ENSG00000281855 MEF2C-AS1 ANKUB1 ANKRD55-AS1 ENSG00000253330 SMG6 CTNNBIP1 AC004471.1 MRPL34 ORMDL1 SLC2A1 C1orf105 AC068675.1 LOC105375924 VPS26A ARRDC2 SV2C CCL20 DCAF11 AL032821.1 RASGRP3 RN7SL531P ENSG00000254638
CCDC159 OVOL2 TMPOP2 SIRPG-AS1 ZCCHC7 STARD10 GDA CSGALNACT2-DT PLEKHG5 AC026471.4 HEXIM2 ENSG00000250048 AKT3 CEP104 PDE9A ENSG00000237945 AC022916.1 AL132801.1 LINC02453 TBC1D23 AC011990.1 TLCD5 ENSG00000255606 AC087190.1 ENSG00000274732
LUCAT1 STIM1 SHROOM2 AC124067.4 AC078962.1 ZNF611 ALDH3B2 SPRY4 LMO4 AC008676.1 MTIF3 AC027117.1 EMP1 LOC124902108 AC011468.5 AP3S2 NXT1 ADAMTSL3 CD300LG SMARCAL1 ENSG00000225165 ENSG00000282988 ENSG00000156273 CFAP61 MIR550A2
ERCC5 TMEM160 MIR548XHG ENSG00000226472 HSPA1B P3H1 ENSG00000266373 RNU6-592P ENSG00000271784 UGT2B7 PRKACB FER1L6 ENSG00000214111 HERPUD1 ENSG00000232046 ABCA11P CREB3L2 ZNF490 CD24 MYO18B MAST4 S100A1 IKBKB-DT LINC01116 ZFAND1
AC020922.4 ENSG00000267452 NXN VWA5B1 ENSG00000257489 RN7SKP241 CRYGN LOC105371083 NOVA1 LINC00310 TTLL1 DSC2 NEK8 AL591503.1 DNMBP ENSG00000221514 NALT1 RAI14 LINC00901 LINC01307 GLRB VPS13D PGM5P2 BBOF1 ENSG00000232675
ADK SUN2 MIR5708 RNU6-596P AC073325.1 POLR3H CNBD2 PALMD LNC-LBCS BAZ1A-AS1 N4BP1 CPSF7 GPR160 CASK TGILR NR1D1 DKK1 ENSG00000227177 ENSG00000269460 CERS6-AS1 HRH1 AC007950.2 ENSG00000228420 ENPP2 ASPH
RN7SL606P SMAD4 TMTC2 TBL1X HOXA-AS3 ITFG1 TRPV2 KLHL25 TSPAN31 ENSG00000258623 ENSG00000281039 STPG2-AS1 EIF4A1 TRAJ10 MCCC2 CAMP WDR82 DDR2 NOX5 CDCA2 MBD5 CYP2U1 RNF144B GFOD1 RAD51B
ENSG00000179101 KRTAP2-4 SMPDL3B LRP12 FGD6 MDN1 ZNHIT2 GAL3ST1 KIF5C KIFC1 ENSG00000257355 SEC13 ENSG00000266969 ENSG00000178596 OXLD1 ENSG00000197182 FRAS1 ACTRT3 PTS STK36 C14orf93 INO80B IFI27L2 ELAVL1 IGFBP5
MAP3K11 SNRPF LRRC40 SH3YL1 ENSG00000224063 SDSL ENSG00000233117 AC068790.6 CCDC70 ZNF625 LINC01968 LOC124900554 SPG11 ENSG00000227097 TMEM161B-DT TLK2 ENSG00000230056 ENSG00000231747 RPS29P26 NEK11 UBR7 ENSG00000235013 ENSG00000253582 LINC01562 MTA3
AC090692.1 ENSG00000259205 SDHC COPS7A UTP14A MARCHF5 NBN GFUS SLC35B1 ANP32AP1 AC092435.1 MS4A3 RGMB-AS1 ECH1 AC104458.1 AL662844.3 MYO7B DDI2 HCAR3 ADGRF3 PMPCB SEPTIN7P2 AC241644.3 ZNF503-AS2 ANKRD53
PKIA AC079760.1 SMIM12 AC009686.1 ENSG00000267280 CYCS FOCAD LOC101927896 STK3 POFUT3 ALK ENSG00000228322 MEF2D ENSG00000260350 CDC5L ENSG00000237436 TLCD1 AC004691.1 TRIT1 TAOK3 PGAM1 CD40 IFITM2 PPP2R5A WDPCP
PSMA3 ARID1B BRI3BP RAB11AP1 OVOL1 SP4 NLRX1 PIK3CA-DT VAV1 RNA5SP51 AC113189.3 ADAM28 CIDECP1 DACT1 USP54 MPHOSPH8 SFXN5 SCARA5 FBLIM1 RAB3D AL390860.1 FOXA1 CYP4F11 MTMR8 PARP14
CCDC85B DNAJB5 SCN5A FBXO3 EIF2S1 ENSG00000232240 AC107241.1 UBFD1 LINC01607 RIN2 LINC01600 MAP3K8 RPS2P57 ECM1 AC005154.3 GYS1 RSAD2 RNU4-21P ENSG00000272446 RFWD3 RSBN1 CD46 PFDN1 PMF1-BGLAP IKBKE
ZNF575 RHOA RNF31 TCP1 POLK UBA1 GPM6A TMEM234 ENSG00000063587 ATOSA ENSG00000259315 OLR1 RNF166 RHOC ENSG00000228238 LRRC61 TKT DLG5 DGCR8 ENSG00000279876 UIMC1 LOC124906377 GET3 LRRC36 AC132872.1
ENSG00000218976 CHD1L ENSG00000237663 ENSG00000259467 NBAS SIX3 LOC124900891 AL137796.1 S100A5 TSSC2 ADRA1D DSCR8 MIR3684 ENSG00000258773 FABP4 SP140L HOTAIRM1 FOSL2 ZNF691 UQCRB PLSCR5 ZNF878 MEA1 AL121759.2 LOX
AC034187.1 CLEC2A LINC03014 ZNF669 RPL21P116 ABT1 LAX1 AC011753.2 IQCJ AKIRIN2 MIR100HG APBA2 AC005537.1 PANK2 MMADHC ENSG00000264920 SLC7A11 KHDRBS3 FUT8 ENSG00000279925 ATXN10 PHB2 IKBKG ENSG00000223396 FMNL1
ZC3H11A ACIN1 ZYG11B REG4 PDE7A RN7SL672P AC008703.1 FGF1 TAPT1 ZSCAN31 MIR3650 BTD ARB2A WDR1 ENSG00000251171 AC004069.1 AC018690.1 ENSG00000249572 LOC105373418 TMEM109 RPS6KA6 IFT122 MFAP2 LOC613206 WWC1
PRPF18 SNORD15B TINF2 PRKCZ HDLBP ENSG00000273712 STX1A ENSG00000253940 RFX3 OR2A5 LOC101927413 ZNF816-ZNF321P AC093083.1 CTTNBP2NL KANK1-AS1 ENSG00000279840 SSR1 RDH10-AS1 HDAC11 VCF1 CORO2A SND1 GRIP1 ENSG00000225046 NKIRAS1
LOC124902101 TRIB3 ENSG00000260443 SH2D4A RSPH14 DNAJA4 ZNF837 ENSG00000259288 GAPLINC PLSCR1 DTNA ENSG00000256591 C2CD3 PKNOX2-DT TOR3A NEURL1-AS1 CASS4 RGS20 KAZN MROH8 ZNF433 RNU6-1008P AC091730.1 C17orf75 MAPK7
FBXO46 RESF1 RAPGEF2 FPGT C11orf71 HSPA5 GKN2 MTARC2 ADORA2B LTK ECT2 ALDH18A1 SLC38A1 ENSG00000259641 IGSF21 ENSG00000257155 CPEB4 ENSG00000270708 TXNRD2 KDSR-DT LINC03146 ERGIC1 ATF2 ELK4 ZNF250
ENSG00000279482 RBM7 AK2 LRRN4 CSRP1 TRABD AC021192.1 LOC646012 AKAP8 SMAD6 ENSG00000213122 SH3D19 ENSG00000233098 COG8 ZNF22-AS1 GJC3 ABR LINC02015 CCDC174 HAS2 ENSG00000253395 MYO18A AP3M1 RNU6-40P ENSG00000206828
RAPGEF3 ENSG00000280254 TTC23 SHARPIN MARCHF3 RPL22 NMNAT2 C1QTNF2 PDLIM2 MSANTD2 XRCC2 LGALSL TMEM141 FAH SNORD114-5 LOC101927661 LOC100420066 NUDT3 LOC124900886 ENSG00000236352 MMP1 NLK RRM1 ZBTB10 VPS26C
STRN3 SLC6A11 AC055811.1 ASPM HSPA2 RAB29 LOC102723878 TRIM22 EGLN3 PDE1A ENSG00000267199 MALSU1 PDSS2 ENSG00000257052 KLC4 SLC26A4 CEMIP2 ESR2 CALHM5 ENSG00000224933 RPL7P7 USF3 PRCP WWOX ENSG00000267376
PABPC1 ENSG00000226570 ENSG00000226149 ELL3 TBCD RIPK3 AL603840.1 SH3BGR FNDC3B CHD6 VMAC CNNM2 ENSG00000277553 VANGL1 ENSG00000159216 CADM2 MPHOSPH9 ENSG00000237557 GPR39 LINC00536 STC1 MYH9-DT SERINC3 CDC20 LINC02889
CSRNP1 LOC124905013 DROSHA MRPL44 ZNF833P AL365356.4 ENSG00000243280 MFSD6 FHIP1B COL17A1 EIF2D EAF2 SRPRB ZNF609 ENSG00000233868 RPL32 SORL1-AS1 LRPPRC ENSG00000220378 TBC1D1 KATNBL1P5 PSD3-AS1 CFDP1 SLC39A2 MED19
AC022007.1 ENSG00000250600 ZNF564 CRYL1 ENSG00000235408 SPP1 ENSG00000278993 EPYC SYTL2 OSBPL7 MEIS2 RPSAP54 NOP53-AS1 BEST1 MTSS1 MBP ANXA10 TNIP3 GNL3 HIP1 DIMT1P1 ENSG00000232212 C4orf33 DONSON MIR7973-1
RFC1 GREB1 TRMT44 PHF20L1 ENSG00000256098 NCKAP1 AC125494.2 HRAT17 ENSG00000230313 NEK10 ENSG00000265342 CFB TUBB4B MIR320A SNORD114-22 PFDN4P1 AGAP1 CCR3 KRT15 FMN2 BAX AC013652.2 SLC26A7 CIMIP1 TUBB8P6
MIR133A1HG CYB561 MIR4674 CASTOR3P ZEB2-AS1 TNFSF13 AKAP9 FH CCN3 ERV3-1 AK5 ENSG00000169084 ITPR2 UBR4 ENSG00000268744 BBS12 TNK2 SNAI1 XKRX TIAM1 BTBD3 RALBP1 GBP2 LOC105376713 CCDC146
ENSG00000228236 SETD6 CKLF-CMTM1 DPF3 AL356753.1 LOC389602 SEMA5B TPRKB ENSG00000267561 ZNF619 AL354919.2 KLHL21 ENSG00000215483 AARS1 MED24 AC010761.2 TOP2B MIR1208 RN7SL2 ENSG00000224897 ENSG00000228404 BUD13-DT LINC00964 RPS6KB2 CNOT10
C5orf46 AC011773.1 ENSG00000229473 RBCK1 AC009093.6 ENSG00000261884 SYT1 EXOC3L1 DEGS1 AL035409.1 MYO1D CCDC57 PSG8-AS1 CDNF ZNF708 COLEC10 ZNF526 COX17 BCL2L1 ENSG00000235911 FAU TFEC CDC25A ALDH3A2 UBE2Q1-AS1
AC069079.1 MRPS24 VWA8 HMBS ENSG00000271264 NHLRC1 TLCD3B PCYT1A DENND1A DAD1 ATG9A AP000355.1 GDPD5 EXTL2 OLFML2B IFT43 PHEX-AS1 NCOR2 ENSG00000277444 ENSG00000254842 ARHGEF38-IT1 TTLL7 AC026785.3 EVA1A-AS NT5DC1
ENSG00000224666 XRCC3 SP3 ABRACL ALAS1 CCNC ENSG00000255725 DUS3L EIF3A INVS LINC01944 ANGPTL1 AC243585.1 ENSG00000230372 VPS4A SERPINB8 LINC01531 PSME2P3 LINC01014 ENSG00000270812 ENSG00000237637 AC078850.2 CIITA PTGER1 AP005264.4
DNMT1 QTGAL AC027801.1 RIN1 KRTAP5-14P LINC02863 LINC02958 AC087623.1 LINC01235 TPRG1 ERO1A ECE1 MST1R TAF13 YPEL5 KLRC1 SLF2 BRIP1 CALHM3 ALKBH3-AS1 ENSG00000244619 IVL PARVB ENSG00000248740 ENSG00000243243
PGPEP1 LINC01929 RCN1 AC011337.1 ENSG00000273373 GRSF1 CLN8 ENSG00000279031 SNRPEP8 C1QTNF9 TLN2 MIR22HG OGFRL1 YES1 PTPRR RAET1E-AS1 ENSG00000279758 ZFHX4 VSIR TEN1-CDK3 PIK3C3 MIR3936 LOC105370921 INGX SCARNA17
KIAA0319L PIBF1 MANSC1 COX16 PLK1 PSKH1 SLC38A11 TMEM97P1 VWA7 MIS18BP1 LIMS1-AS1 GRM4 MIR4466 EYA2 AC092756.1 UBALD2 CMC2 SIPA1L1-AS1 LINC01322 SPAG1 CLASP1 TRMO NSMCE2 MYO15B MIDEAS
SESN1 AF111167.1 SERTAD4 PPFIA1 RIOX1 POPDC3 CYP39A1 ELOVL6 RPL36AP21 ZNF892 RN7SL78P ZNF443 ENSG00000274823 HIVEP3 MYO1B-AS1 LOC105370024 CSNK2B EIF2B2 MIR556 CACNA1A ENSG00000234927 ATF7IP SLC47A2 SORT1 ENSG00000230457
CREB3L2-AS1 BAZ1B CDH15 MIR3122 NT5C3A ENSG00000223546 AC009542.1 HLA-V LOC101927018 LINC00160 MIS18A RPS8 SNX10 GLRX2 VAMP2 TMEM18 TPP1 LINC02293 RCC2 B3GAT3 POC1A PITX1-AS1 CASP4LP SELL C20orf141
LGALS9 C2orf76 FKBP9 MAPK10 MIR550B1 ENSG00000272524 PREP RN7SL369P CRACDL STOML2 SORBS1 MIR7111 ENSG00000279322 SNORD56B ENSG00000179362 ZNF429 PRKCD MTF2 ZNF337-AS1 MTUS1 DMAC2L LOC105379311 TMEM53 RNU6-411P SDCBP2
TRIM6-TRIM34 GLI3 LIN37 ENSG00000229616 HLA-K DUSP14 MECOM ENSG00000273184 ENSG00000254953 MIR942 PIGL MIR15B ENSG00000260669 CDCA4P1 AJ009632.2 AL139420.2 LMLN MACC1 LOC100421259 HECTD1 ENSG00000249755 DDAH1 ENO1-AS1 LHFPL3-AS1 PNKD
ADD3-AS1 RPL23AP79 AL355497.2 SDAD1P1 TASP1 ZNF446 H2AZ2 LINC02725 ENSG00000262147 LINC01605 TMEM126B DYRK1A AL031665.2 DCAF17 AKAP13 TADA2A PLAT ENSG00000229612 ITGB1-DT PTCH1 AC072062.1 DPP8 AC006305.1 LRRC49 MIR3646
FASN PPME1 DEDD MIR3929 AL358176.4 PPP1R14C EFCAB13 MIR3935 MGC27382 HKDC1 CLTC ENPP3 LINC01133 LOC124903523 LINC02950 BCL9 NAA30 IFT27 KMO NIBAN1 LAP3 KHSRP PRKRIP1 RNF6 ENSG00000257763
BRINP3 TCF7L2 SLC26A11 MAP3K3 RPSAP74 RUFY3 CYP2S1 ENSG00000267737 PPP1R12A SLC46A3 MGAT4A MIR4276 CPOX ENSG00000266527 USP5 ACACB MKRN2 MTND2P33 PLCH1 AKAP1 ENSG00000255104 WDR26 MRTFA PSKH2 ENSG00000272869
ANKRD12 AHCY CCDC158 POGK GJC1 ENSG00000272894 MBNL1 TTC39C SLC25A51 TRPV3 FLG-AS1 MPDZ MKS1 ARAF ENSG00000246982 RPS29 SMASR AC004053.1 FXR1 AL132857.1 CATSPER1 AC012150.2 SNORD18A RTL3 RIPK1
RPA3 MAF1 ENSG00000248238 MIR31HG TRAF4 ENSG00000232117 SLC35F5 PATL2 RALGPS1 ISL2 ENSG00000233836 CELF1 ADAMTS17 ABCC3 TRIM63 RHOT2 BCL10 AC011511.3 ENSG00000259498 EXD1 ACYP2 MIR7849 USPL1 DUOX1 AC073263.1
LINC01730 PDCD4 COX10-DT SLC51B ENSG00000198106 MT1F DNAJB5-DT AC008438.2 ENSG00000223653 COQ8B LINC01399 AC005014.2 CDC50B HCG15 CHRNB4 CDH26 AC003991.1 B3GNT5 AF064860.1 ENSG00000227722 RAB31 ST7-AS2 SEC23A OSBPL10 ENSG00000280042
ENSG00000252284 HILPDA NKAIN1 SNRPD2 ZNF284 ST3GAL1 POLR2G GRIK4 CDCA3 AP2S1 SNHG21 SNORD104 VMP1 PHACTR1 ENSG00000228111 RPL23AP77 ENSG00000255270 ENSG00000260328 AFMID SFT2D3 CDR2 ARID3B PABPN1 TBC1D5 ENSG00000236591
TBX2 ENSG00000259279 CCNDBP1 TRBV12-4 CA5BP1 SSTR5-AS1 RNF43 ANXA2 BZW2 HM13-AS1 AL158151.4 PRECSIT PPIAP17 GSTA5 AC009318.2 CD59 FGFRL1 HACD4 TCAM1P SLC25A44 ENSG00000279859 RPL38 SUN1 MTMR4 ANKMY1
WFDC10A LOC105369167 F13A1 ST8SIA1 TRBV13 SRSF11 TBR1 NAPG SLC16A5 TNFSF9 SH2D2A ZNF705A AVL9 LOC107984948 RPLP0 ZFHX3-AS1 ENSG00000245768 CRIM1 VDAC3 ATP6V1G2 CYB5D2 IMPDH2 DHRS9 ENSG00000238065 DNASE1
RNU6-435P LINC02984 ZNF747 AL035701.1 TM2D3 AGR2 LOC105372710 ID2-AS1 LOC101927702 AC099542.1 NBPF3 ENSG00000244301 ARNT2 HPCAL1 DUSP28 LOC101929106 HEPHL1 AL121820.2 PRSS16 CRISP3 AC084871.1 RMC1 AJUBA ACADSB AUP1
BMS1P4-AGAP5 ENSG00000226133 ENSG00000251535 AC092140.1 MIGA2 TEPSIN AL359555.1 NDUFV2-AS1 NTAN1P3 FSTL4 ENSG00000230375 ENSG00000278914 LINC00184 CRYGC MORN3 ENSG00000279302 BMF ACOD1 ENSG00000256083 ZNF438 RPL4 LINC00706 AL160408.4 OTUD4 RNU6-295P
BNIP3L EHF STX10 TGFB2 RN7SL244P SH3BGRL3 LINC01444 PARD3 TOMM22P6 TBKBP1 SHF PPP2R2C AC062015.1 CDON PLEKHF2 TLR5 ADGRG7 ENSG00000258851 CYP19A1 RNU6ATAC39P RN7SKP192 UMODL1 SRGAP1 RECQL4 DUSP10
SPRR3 SLC4A8 HNRNPUL1 DHRS3 ENSG00000229652 RBM4 TRAF3IP2-AS1 DORIP1 AC011891.2 CDYL RANBP3-DT ENSG00000271215 KCNE4 LINC01844 SLC12A6 RBM6 GARIN4 S100P BNIP2 PRPF3 PAFAH1B2 LINC00570 SLC37A2 ICE2 EXO1
PPP2R5E ZNF263 KCNJ15 GREB1L AC022511.1 NUPR1 ABCA7 COL16A1 SNORD114-27 RFX4 ENSG00000259265 ENSG00000267178 ANKRD44 ENSG00000280155 GNA13 NTRK1 ENSG00000215486 TWF2 FRMPD1 ZNF791 EFNA3 RNU6-293P VPS41 SEC23B AKAP8L
CSGALNACT1 PET100 LOC124903956 AL590666.1 SLC25A28 ZNF695 AP001267.4 ARL14EPL FAM3C OXT ENSG00000264914 ZNF19 ENSG00000235497 ENSG00000225264 ETV5 TRIM9 RNU6-1145P SYT12 MYO19 SNORD93 SLC25A19 FERMT2 GC ENSG00000273331 ENSG00000218996
AL357500.1 SYNGAP1 DNAH7 ENSG00000228547 RHPN1 ORC2 ADGRF5 ASAH2 LPIN1 LOC105373953 TMEM223 VILL ZSCAN9 CFAP221 PRELID3B ENSG00000263627 ENSG00000276771 NDUFA11 YJU2B PPP2R5B SCN8A TAP1 VEPH1 AMDHD2 AP005482.2
PAG1 ARMC8 SEPTIN11 C1orf50 KLRF2 AL691403.2 COX11 CSMD2 DDC-AS1 PHLDB1 SLC35H1 AL365184.1 CLXN PRR15L MIR4665 ERBB2 SLC27A4 SNRNP48 GPR82 C13orf46 ENSG00000274396 ENSG00000233792 RN7SL738P LRIG2 ZNF678
OR52H2P ENSG00000236936 SRI TDRKH LRRC77P B3GALNT1 LINC02582 LOC124904795 C6orf62 GXYLT2 PES1 ZBTB12 RHPN2 INTS6L ENSG00000261265 ABL2 MCM7 DLG1 CNOT12 RAD52 KIF26B JRKL ENSG00000228643 ENSG00000244879 PSMD12
RN7SKP193 MTMR2 RAC1 NEMP1 ENSG00000261353 EMC7 AC137630.2 GTF2F2 DOP1B LOC124901990 FIRRM WDR3 LINC02029 TSG101 SMIM2-AS1 CDR2-DT THUMPD3-AS1 CHCHD7 AL133268.3 EIF2B3 UBXN11 EPS15-AS1 EMG1-1 ENSG00000228917 NRP2
AL360091.2 ENSG00000196826 ATP2C2 DNAH11 FAM110A KSR1 ZNF365 TYW1B RBPJ AC124045.1 MCRS1 AC104411.1 RELCH TTYH2 BRMS1L APCDD1L AC004702.1 ABHD14A SCP2 RNU6-1093P PSORS1C1 CFAP57 CFAP69 AC093627.7 ASAH1
LOC105369306 PDPR2P KYAT1 MBIP NCEH1 FHL1 LIMS2 TSLIG3C BBC3 ALKBH5 VPS29 PPP3CB-AS1 HAUS8P1 FRYL PRCD ENSG00000261202 AHCYL1 AOAH MIR320C1 ACOT8 ZNF441 ENSG00000272346 U73169.1 AC020978.4 HGS
ZNF106 LINC02579 GSTA3 TET2 LENG9 AC012291.2 GPLD1 AC127521.1 PARP4 TNS3 ZDHHC9 AL138762.1 INTS5 NOP10 BASP1 LDHA ZXDA CLCN3 BCCIP SUPT3H SLC16A14 S100A10 PPP3CA-DT PAX6 BOC
SCAPER OSBPL6 ENSG00000224616 VLDLR-AS1 ENSG00000257545 ENSG00000229539 COX6C CD44 AC103952.1 CTNND1 H2AC9P ACTR1B CAST CDKAL1 AP000892.1 WDR74 VOPP1 IL6 UACA MYADM PSMC6 ING3 TTI2 VTCN1 UBE2FP3
ENSG00000228175 RPS20P28 BTG3-AS1 AC011498.1 ZBTB18 MEX3B TMC6 MAP4K4 RPAIN LINC01251 ENSG00000255508 SUSD6 TRAPPC9 AL139246.5 NECTIN2P1 UBE3A RND1 ENSG00000232734 LINC02532 ENSG00000279362 RHOBTB2-AS1 BLM PARP12 TNFRSF10B ANKRD27
EEF2 ENSG00000267314 ARHGEF6 PTPN13 DLL3 RN7SL525P LOC100422287 MTHFD2 TAF5 ENSG00000213026 ARAP1 SOCS5 AASDHPPT PDZD7 COX6CP7 TSSC4 TSGA10 CCDC88A PKM DKC1 ST3GAL5 RNF20 SPAG17 SLC39A3 LINC02873
ALG11 AP001180.2 PDK2 SBNO2 CD68 MTCL1 PRLR SLC9A1 MCOLN3 RNU6-369P CYB5R5 MED12L ENSG00000232725 FAM8A1 PAM16 LINC01970 SAP30L BRCA1 TCF7 ENSG00000255507 IDS KLF6 AL160396.1 AC135178.4 KRABD4
AL451042.1 ENSG00000258955 DENND10 GCSH RPS17P6 TOP6BL ENSG00000279836 ENSG00000232504 AC006566.1 RAB13 FAR2-AS1 RNU6-363P HNRNPH3 LOC105371773 CAMTA1 THSD7A NUTM1 IFIT1 TMEM138 LOC105374974 TCIM CLDND1-AS1 TSC22D4 BX649601.1 IER5L
NUP188 CTSC POLE4P1 TPM3 HNRNPM AP000431.2 AC022916.4 AMPD3 RPS4XP5 BLOC1S5 EP300 CFAP141 SLC30A10 TNNI3K ENSG00000273654 G3BP2 SUGCT-AS1 MARK3 KLK9 LOC101927769 PRKCH HNRNPAB TBC1D25 SYBU PCGF1
RGS10 AL592466.1 ARRB2 CEP128 LINC00957 IP6K2 PRCC ENSG00000279753 RPS11 GAB2 E2F8 RXYLT1 TRPC6 ENSG00000213735 CXCL11 GNPTAB ENSG00000226330 NR4A2 USP25 ENSG00000281655 ZNF888 ZRANB3 SNHG10 LINC01239 PCK1
NPSR1-AS1 PCM1 SPATA12 TRAPPC4 C2CD4D ENSG00000283472 CCDC43 AC010487.3 LINC00993 RHOBTB3 IGF1R ENSG00000280530 SIN3A ENSG00000242154 MSL3 EIF3E ZBTB7B PHKA1 FGD5-AS1 LINC02552 TMEM33 TMCC3 SEC16A KRTAP10-4 ASB2
CCDC33 CTHRC1 TRABD-AS1 ENSG00000224312 HROB GSAP LINC02210-CRHR1 RPL22P2 ATXN7L1 ENSG00000227803 GALM RPL26P8 SRP72 ARVCF LAMTOR5 SGTB ABI3BP IL1R2 P3H2 ENGASE ENSG00000259522 ENSG00000268858 UBE2C RFX2 STAU2
PCNX2 LOC105369908 PPEF1 RTP1 PSMD14-DT AC012368.1 EPB41L2 AC007403.1 RPS2P10 ZNF736 ASB13 ENSG00000267594 ATP5MC1 ENSG00000254275 TMEM40 GON4L AL353651.1 TRIP4 AL390856.1 AC092941.2 LINC00707 PCNX1 LOC105375224 AP005137.2 VPS51
PCBD1 CRPPA-AS1 TMEM106B ENSG00000181511 MRPL27 ENSG00000279040 BFAR PRKAA1 EPHB4 STK33 ACOX1 TSHZ1 FOXO1 AL160004.1 MAPRE3 ARHGAP26 SIPA1L1 RNU6-1158P MYORG ATXN7 TCF4-AS1 GBA1LP EIF4BP4 ENSG00000273272 ENSG00000242136
PPP2R3C RNU6-863P SGO2 MIR4503 IL1R1 ENSG00000225442 ARNT TOP1MT AC092941.1 PLEC GUCY1B2 MFSD1 ACTN3 SIX2 YBX1 CTSB ENSG00000267322 AGPAT1 PICART1 ENSG00000273433 CLDN12 SAA2 LRMDA ARHGAP33 ZCCHC4
ENSG00000271680 NUDCD3 ADAP1 FAM47E CLIC5 RNA5SP330 GBE1 HRAS ATP1A1 RNF34 EXT1 AC034213.1 DNAJC25 SF3A3 AC099554.1 ANKRD13C LINC01843 AC126696.1 SLC49A3 ARGLU1 RNA5SP354 JAM2 PRDM11 FAF2 SPATC1L
NLRP1 KRTAP21-3 CCDC9B PTPRA LINC00520 TMX3 TMEM135 LINC02614 OGG1 LINC01252 LINC03140 WEE2P1 CDKL1 PTK2 RN7SL736P MON1B RNA5SP38 AL355303.1 XKR9 TATDN1 FAAH2 TAGLN2 MIEF2 DNAJC5B CALU
ENSG00000234336 BSCL2 RNFT1-DT AC092142.2 COMMD6 ENSG00000258653 ENSG00000244167 LINC01827 CNTD1 GSPT1 ABCA15P ENSG00000223984 SACK1A-AS1 KAT6B TRIP10 ENSG00000280400 HINT3 SPATA7 AC018521.3 SRGN DST AC016526.4 ATP23 ENSG00000237352 AC008572.1
AC104653.2 PBX3 GLS DIXDC1 PADI2 ENSG00000227813 UBE4B PPCDC CELA2A FNIP2 LRRFIP2 ENSG00000258503 AC017002.1 MPZL1 NCOA3 PLA2G4F CENPM TMEM62 MORC4 TIMP1 EXOC6B KRT7 C11orf65 TM4SF1 FKBP2
PECAM1 SBF2 EFCAB14 KRT18P46 NID2 GFM1 RAB4A-AS1 RNU6-1220P LDB2 CDKN3 PIK3R4 PDLIM4 WHAMM AD000671.3 PTK2B NPTX1 ENSG00000227515 CUBN RPS6KA5 DCTN4 BRINP3-DT ZDHHC7 ZNF706 TGIF1 KIDINS220
PIGW CD274 AC092687.2 COA7 OSBPL1A PLCB4 AL355490.2 CLIC1 ECI2 BCAR1 PNPO AC084346.1 ENSG00000228700 SMAGP SLC38A6 R3HCC1L TM7SF2 AC022146.2 ENSG00000233825 SEMA3C PCNX3 AL731577.1 RPS6KA1 HABP2 ANKHD1-EIF4EBP3
RNF220 BLMH NELFCD FAM177B TRAPPC11 FRRS1 AC005736.2 AC007953.1 ARHGAP22 AC013451.2 TLR3 UBXN4 RBM15-AS1 SLC17A8 TXNDC11 HCLS1 LINC02898 TMEM170A CSNK1E FOXN3 ENSG00000234614 LINC01671 DAPK3 AC005703.1 SRBD1
AC027335.1 ENSG00000251284 ZNF138 ARSG ENSG00000242147 RNU6-1021P MIX23 RAB3IP-DT KDM2A ENSG00000244513 ZHX1 ATPAF1 TARS1 ENSG00000218180 HAUS5 EMG1 ENSG00000227014 EIF6 OR5P3 SLC13A3 JARID2 CPT1C ENSG00000234262 CP ERP29
SFRP4 TULP4 KIAA1671 ENSG00000258952 TMEM260 AMBRA1 TXK ENSG00000258829 PLAG1 SMDT1 MAFA PPM1K TRBJ2-2 C9 GATM TXNDC9 STAG3L5P PANK3 DTD1 AL365295.1 MON1A ENSG00000229399 ZSWIM8 AL035420.3 DLC1

Factor: PBX4 (PBX homeobox 4)
